microRNA set: AGACGUG
Species: Homo sapiens
Database: miEAA, miRBase Seed family mature

microRNAs (1):
hsa-miR-6863
